Transcriptional regulation of white adipocyte differentiation
Homo sapiens, Harmonizome dataset Reactome Pathways 2014

Link: http://www.reactome.org/PathwayBrowser/#/R-HSA-381340
Set type: pathway

Genes (78):
MED30, MED16, PPARGC1A, TGFB1, MED14, MED21, MED27, MED6, MED13, MED23, MED24, MED13L, PPARA, TBL1XR1, NCOA3, MED1, FABP4, CDK8, CEBPB, SLC2A4, CHD9, EGR2, CEBPD, MED12, HDAC3,
CARM1, LEP, MED19, SMARCD3, NCOR2, MED31, SREBF2, NCOR1, PCK1, LPL, CDK4, WNT1, EP300, MED15, PLIN1, TBL1X, MED4, MED25, TNF, CREBBP, MED22, MED10, CD36, MED20, MED7,
KLF4, MED17, TGS1, ADIPOQ, MED26, NFKB1, MED29, CEBPA, MED9, NCOA1, KLF5, NR2F2, CCNC, WNT10B, SREBF1, HELZ2, NCOA6, RELA, ANGPTL4, NCOA2, MED11, CCND3, RXRA, CDK19, EBF1,
PPARG, MED18, MED8
